Organism: Homo sapiens
Source: Harmonizome dataset Pathway Commons Protein-Protein Interactions
Set type: interacting protein
Association: protein-protein associations from low-throughput or high-throughput protein-protein interaction data
Measurement: association by data aggregation

Genes (378):
ABL1, ACACA, ACTR1A, ADAM22, ADGRV1, AGGF1, AHCYL1, AHCYL2, AIMP2, ALYREF, AMBRA1, ANAPC10, ANXA2, AP3B1, APC, ARB2A, ARCN1, ARF1, ARF3, ARHGEF17, ARHGEF2, ARL1, ARL8B, ASF1A, ASH2L,
AXIN1, BACH1, BANF1, BBS9, BCAS2, BCL7C, BET1, C1orf35, CAD, CAMSAP2, CAMSAP3, CCDC59, CCDC77, CCNT1, CDC14A, CDC23, CDC42, CDC42EP1, CDK17, CDK2, CELF1, CELF2, CEP55, CFL1, CHAF1A,
CIZ1, CLASP1, CLASP2, CNOT12, COA5, COL1A1, COX5B, CPSF6, CREB3L2, CROCC, CRY1, CSE1L, CSNK1A1, CSNK1D, CSNK1E, CTNNA1, CTNNB1, CTPS1, CTTNBP2NL, CUL2, DAZAP1, DBR1, DCAF7, DEFA1, DES,
DIAPH3, DNAJA2, DNAJC9, DVL2, DYNC1H1, DYNC1I1, DYNC1I2, DYNC1LI1, DYNC1LI2, DYNC2I1, DYNC2I2, DYNLL1, DYNLL2, DYNLRB1, EIF4G2, ELAVL1, ELOB, EML3, ENKD1, EPM2AIP1, ERI2, ESS2, FAM110B, FAM110C, FAM199X,
FARP2, FBXO30, FBXO38, FIP1L1, FIS1, FLII, FLYWCH1, FRG1, FYTTD1, GADD45A, GATAD2A, GCN1, GFAP, GIPC1, GLCCI1, GNL3L, GPHN, GRIA4, GSK3B, GSTP1, GTSE1, H1-3, H1-4, HDAC2, HERC1,
HEY1, HIKESHI, HIRA, HLTF, HMGB1, HMMR, HNRNPA1, HNRNPF, HNRNPH1, HNRNPUL1, HOXA9, HOXB9, HOXC8, HOXC9, HSD17B4, HSP90AA1, HSPA1B, HSPB1, IER3IP1, IFFO2, IPO5, IQCB1, IQGAP3, KANK1, KANK2,
KDM1A, KLF16, KLHDC3, KLHL40, KNSTRN, LAGE3, LARS1, LDHB, LENG1, LRRFIP2, LSM14A, LSM2, LTF, MAFF, MAFG, MAFK, MAGOH, MAP2, MAP7D2, MARCKS, MARK2, MASTL, MATR3, MAZ, MCC,
MED30, MED8, MKI67, MOB4, MORC3, MPO, MSANTD4, MSH6, MSX1, MTA2, MTPAP, MYBBP1A, MYH10, MYH2, MYL12A, MYL6, MZT2A, MZT2B, NACA, NARF, NCOR1, NEFM, NEK9, NOL8, NUP155,
NUP50, OGT, OTUD4, PCM1, PCMTD2, PDCD10, PDCD6, PDCD7, PER1, PHF5A, PIGR, PIMREG, PIP, PLEC, PLS3, POLR2A, PPIH, PPIL1, PPP2CA, PPP2CB, PPP2R1A, PPP6R3, PRC1, PRDX4, PRKAR2A,
PRMT1, PRMT5, PRPF19, PRPF3, PRPF31, PTBP1, PTBP2, PTBP3, PUF60, PUM1, RAB10, RAB1A, RAB23, RAB8B, RABAC1, RAC3, RAE1, RALY, RAN, RASAL2, RB1CC1, RBFOX2, RBM14, RBM39, RBM4,
RBMS1, RCBTB1, RCOR1, RCOR3, RER1, RNPC3, RPL11, RPL30, RPL35A, RPL38, RPRD1A, RPS10, RPS11, RPS14, RPS19BP1, RPS27, RPS28, RPS4X, RPS7, RRP36, SACK1B, SACK1G, SACK1H, SACS, SAV1,
SCN3A, SEC13, SEC16A, SEC23B, SEC24B, SEPTIN9, SERPINE1, SETX, SF3A1, SF3B1, SF3B2, SF3B5, SKA3, SKP1, SMARCA5, SMARCB1, SNAP29, SNRNP35, SNRNP48, SNRPA, SNRPE, SNX22, SNX24, SNX3, SPAG5,
SRI, SRP19, SRRM1, SSBP1, SSRP1, STIP1, STK25, STK3, STOX2, STRIP1, STRN, STRN3, STRN4, SUGP2, SUPT16H, TAF15, TARDBP, TCF20, TENT4A, TERF2, TEX15, TF, TFCP2, THOC2, TIA1,
TIMM44, TLK1, TLK2, TMED10, TMEM33, TMPO, TMTC2, TNPO1, TNPO2, TNRC6C, TOPBP1, TP53, TP53BP1, TRIM21, TRIM33, TRIP11, TRPS1, TUBA1A, TUBA1C, TUBB, TXN, UBC, UBD, UNC45A, UPF1,
UPF2, USP34, USP9X, USP9Y, VAT1, VIPAS39, VPS13B, VPS33B, WDR41, WDR48, WDR5, XIRP1, XPC, XPO1, XPO5, XRCC5, XRCC6, YIPF1, YKT6, YWHAH, ZMAT5, ZMYM2, ZMYM3, ZMYM4, ZNF609,
ZNF618, ZNF768, ZSWIM8

Gene set: FAM83D
family with sequence similarity 83, member D.  (NCBI Entrez Gene Database, 81610)
Link: http://www.ncbi.nlm.nih.gov/gene/81610
